Gene set: cellular response to copper ion
Species: Homo sapiens
Database: Harmonizome dataset GO Biological Process Annotations 2023
Description: Any process that results in a change in state or activity of a cell (in terms of movement, secretion, enzyme production, gene expression, etc.) as a result of a copper ion stimulus. (Gene Ontology, GO_0071280)
Link: http://amigo.geneontology.org/amigo/term/GO_0071280
Set type: biological process
Association: gene-biological process associations from curated gene annotations
Measurement: association by literature curation

Genes (21):
AOC1 AQP1 AQP2 DAXX HSF1 MT1A MT1B MT1DP MT1E MT1F MT1G MT1H MT1HL1 MT1L MT1M MT1X MT2A MT3 MT4 PRNP SNCA
